Disease: microcephaly, epilepsy, and diabetes syndrome 1
Species: Rattus norvegicus
Database: Rat Genome Database disease ontology annotations
Description: A microcephaly, epilepsy, and diabetes syndrome that has material basis in homozygous or compound heterozygous mutation in the IER3IP1 gene on chromosome 18q21.
Identifier: DOID:0070830
Synonyms: IER3IP1-RELATED CONDITION; MEDS1
Parent terms: is a microcephaly, epilepsy, and diabetes syndrome
Evidence codes: ISO sequence orthology

Genes annotated directly (1):
- Ier3ip1-ps1 (immediate early response 3 interacting protein 1, pseudogene 1): ISO from OMIM; ISO from ClinVar PMID:21835305
